GO term: negative regulation of hippo signaling
Organism: Drosophila melanogaster
Source: Gene Ontology annotations
Aspect: biological process
Evidence codes: IBA biological aspect of ancestor; IDA direct assay; IGI genetic interaction; IMP mutant phenotype; IPI physical interaction
Any process that stops, prevents, or reduces the frequency, rate or extent of hippo signaling.
Identifier: GO:0035331
Synonyms: negative regulation of hippo signaling pathway
Parent terms: is a regulation of hippo signaling; is a negative regulation of intracellular signal transduction
Regulates: negatively regulates hippo signaling

Genes annotated directly (50):
- Ack (Activated Cdc42 kinase): involved in, IMP PMID:27462444
- Akt (Akt kinase): involved in, IMP PMID:31613895
- aPKC (atypical protein kinase C): involved in, IMP PMID:20362447; IGI with Mer PMID:24743776; IMP (occurs in apical junction complex) PMID:37729921
- Arf1 (ADP ribosylation factor 1): involved in, IMP PMID:38240353
- Bruce (BIR repeat containing ubiquitin-conjugating enzyme): involved in, IGI with yki PMID:37699871
- Cdk7 (Cyclin-dependent kinase 7): involved in, IGI with yki PMID:31857346
- ci (cubitus interruptus): involved in, IGI with wts, hpo PMID:26403189
- Cka (Connector of kinase to AP-1): involved in, IMP PMID:20797625; IMP PMID:26824654; IMP PMID:29262338; IMP PMID:31167138; 3 more
- CkIalpha (Casein kinase Ialpha): involved in, IMP (has input ex; part of negative regulation of hippo signaling) PMID:31567070
- Cul1 (Cullin 1): involved in, IMP PMID:25522691; IMP PMID:33555257
- dachs (dachs): involved in, IGI with hpo PMID:27692068; IMP PMID:27746048
- Dlg5 (Discs large 5): involved in, IMP PMID:28087714; IBA
- Dlish (Dachs ligand with SH3s): involved in, IMP PMID:27692068; IMP PMID:27746048; IMP PMID:30606799
- ds (dachsous): involved in, IGI with mnb, wap PMID:23955303
- Fgop2 (Fibroblast growth factor receptor 1 oncogene partner 2): involved in, IGI with hpo PMID:20797625; IMP PMID:29262338
- Herc4 (HECT and RLD domain containing E3 ubiquitin ligase 4): involved in, IGI with sav PMID:26125558
- Hipk (Homeodomain interacting protein kinase): involved in, IGI with wts PMID:22840522; IGI with yki PMID:22840522; IMP PMID:22840522
- jub (Ajuba LIM protein): involved in, IMP PMID:20303269; IMP PMID:21666802; IMP PMID:24023255; IGI with sqh, Rok PMID:24995985; 3 more
- lic (licorne): involved in, IMP PMID:27402810
- Mekk1 (Mekk1): involved in, IGI with p38b PMID:27402810
- Mnat9 (microtubule-associated Nat9): involved in, IMP PMID:35110540
- mnb (minibrain): involved in, IMP PMID:23955303
- Mob4 (MOB kinase activator 4): involved in, IMP PMID:29262338; IMP PMID:31167138
- mts (microtubule star): involved in, IMP PMID:20797625; IMP PMID:31167138; IMP PMID:34355153; IMP PMID:36205125
- p38b (p38b MAP kinase): involved in, IMP PMID:27402810
- par-1 (par-1): involved in, IMP PMID:23940457; IPI with sav PMID:23940457; IPI with hpo PMID:23940457
- Patronin (patronin): involved in, IGI with ex, wts, yki, hpo PMID:32737445
- POSH (Plenty of SH3s): involved in, IMP PMID:29440430; IGI with Bruce PMID:37699871
- Pp2A-29B (Protein phosphatase 2A at 29B): involved in, IMP PMID:20797625; IMP PMID:36205125
- Prosap (prosap): involved in, IGI with wts, yki PMID:32661924
- Rap1 (Rap1 GTPase): involved in, IDA PMID:29466741
- Rassf (Ras association family member): involved in, IMP PMID:17174922; IMP PMID:36205125
- Sik2 (Salt-inducible kinase 2): involved in, IMP PMID:23263283
- Sik3 (Salt-inducible kinase 3): involved in, IMP PMID:23263283
- SkpA (SKP1-related A): involved in, IMP PMID:25522691; IMP PMID:33555257
- Slmap (Sarcolemma associated protein): involved in, IDA PMID:29262338; IMP PMID:29262338; IGI with hpo PMID:32184260; IBA
- slmb (supernumerary limbs): involved in, IMP PMID:25522691; IGI with POSH PMID:29440430; IMP PMID:31567070; IMP PMID:33555257
- Smurf (SMAD specific E3 ubiquitin protein ligase): involved in, IGI with wts PMID:25450375
- Src64B (Src oncogene at 64B): involved in, IGI with pod1 PMID:33162394
- sti (sticky): involved in, IGI with wts PMID:30865227
- Strip (Striatin interacting protein): involved in, IGI with hpo PMID:27545887; IMP PMID:29262338; IGI with hpo PMID:32184260; IMP PMID:36205125; 1 more
- Strn-Mlck (Stretchin-Mlck): involved in, IMP PMID:30032991
- Su(dx) (Suppressor of deltex): involved in, IGI with pyd (part of R8 cell development) PMID:34748546
- TER94 (Transitional endoplasmic reticulum 94): involved in, IMP PMID:38710747
- tor (torso): involved in, IMP PMID:26474042
- Usp7 (Ubiquitin-specific protease 7): involved in, IGI with hpo PMID:30679505
- wap (wings apart): involved in, IGI with ds PMID:23955303; IMP PMID:23955303
- wdb (widerborst): involved in, IMP PMID:36205125
- wrd (well-rounded): involved in, IMP PMID:36205125
- Zyx (Zyxin): involved in, IMP PMID:21666802; IGI with hpo PMID:25728696
